Organism: Xenopus tropicalis
Source: Gene Ontology annotations
Aspect: biological process
Evidence codes: IBA biological aspect of ancestor

Genes annotated directly: involved in, IBA (4):
dnm1, dnm2, dnm3, mx1

GO term: synaptic vesicle budding from presynaptic endocytic zone membrane
Evagination of the presynaptic membrane, resulting in the formation of a new synaptic vesicle.
Identifier: GO:0016185
Synonyms: synaptic vesicle budding from pre-synaptic membrane; synaptic vesicle budding involved in synaptic vesicle endocytosis
Parent terms: is a synaptic vesicle budding; part of synaptic vesicle endocytosis
